obsessive-compulsive disorder
Rattus norvegicus, Alliance of Genome Resources disease annotations

An anxiety disorder that involves unwanted and repeated thoughts, feelings, ideas, sensations (obsessions), or behaviors that make them feel driven to do something (compulsions).

Identifier: DOID:10933
Synonyms: anancastic neurosis; anankastic personality; obsessive-compulsive disorders; obsessive-compulsive neuroses; obsessive-compulsive neurosis; OCD
Parent terms: is a anxiety disorder
Evidence codes: IDA direct assay; IEA electronic annotation; IEP expression pattern

Associated genes (8):
- Creb1 (cAMP responsive element binding protein 1): implicated, IDA PMID:31693870
- Gdnf (glial cell derived neurotrophic factor): marker, IEP PMID:31927718
- Slc6a4 (solute carrier family 6 member 4): implicated via orthology, IEA based on SLC6A4 (Hsa)
- Bdnf (brain-derived neurotrophic factor): implicated via orthology, IEA based on BDNF (Hsa) | marker, IEP PMID:31693870; IEP PMID:31927718
- Htr2a (5-hydroxytryptamine receptor 2A): implicated via orthology, IEA based on HTR2A (Hsa)
- Hrasl1 (HRas proto-oncogene, GTPase like 1): implicated via orthology, IEA based on HRAS (Hsa)
- Comt (catechol-O-methyltransferase): implicated via orthology, IEA based on COMT (Hsa)
- Hras (HRas proto-oncogene, GTPase): implicated via orthology, IEA based on HRAS (Hsa)
